# muscle cell of A1-7 dorsal transverse muscle 1

Organism: Drosophila melanogaster
Source: Alliance of Genome Resources curated wild-type expression

Any muscle cell (FBbt:00005074) that is part of some A1-7 dorsal transverse muscle 1 (FBbt:00058451).

Genes expressed here (6):
- kn (knot): (embryonic stage 13, immunohistochemistry) PMID:10068642
- ko (knockout): (embryonic stage 15, RNA in situ) PMID:9311990; (embryonic stage 17, RNA in situ) PMID:9311990; 1 more
- Mp20 (Muscle protein 20): (embryonic stage 15, RNA in situ) PMID:20708593
- mspo (M-spondin): (embryonic stage 15, RNA in situ) PMID:20708593
- Pax (Paxillin): (embryonic stage 15, RNA in situ) PMID:20708593
- slou (slouch): (embryonic stage 15, in situ reporter) PMID:20708593; (embryonic stage 16, RNA in situ) PMID:7556942

Further genes annotated to more specific terms (1):
- Con (Connectin)

Identifier: FBbt:00000625
Synonyms: A1-7 DT1 cell; A1-7 pet5 cell; muscle cell of A1-7 pleural external transverse 5
Parent terms: is a dorsal transverse muscle cell; is a A1-7 transverse muscle cell; is a larval external muscle cell; is a SN innervated muscle cell of A1-7; part of A1-7 dorsal transverse muscle 1
Child terms with annotated genes: muscle cell of abdominal 1 dorsal transverse muscle 1 (2); muscle cell of abdominal 2 dorsal transverse muscle 1 (1); muscle cell of abdominal 7 dorsal transverse muscle 1 (2)
